Set: Nonmotile primary cilium
Species: Homo sapiens
Database: Enrichr library Jensen COMPARTMENTS
Set type: proteins located in a subcellular compartment
Resource: http://compartments.jensenlab.org/

Genes (122):
- IFT122 (intraflagellar transport 122)
- OPN1LW (opsin 1, long wave sensitive)
- BBS9 (Bardet-Biedl syndrome 9)
- IFT20 (intraflagellar transport 20)
- SPATA7 (spermatogenesis associated 7)
- KIFAP3 (kinesin associated protein 3)
- B9D1 (B9 domain containing 1)
- SAG (S-antigen visual arrestin)
- PTPRK (protein tyrosine phosphatase receptor type K)
- TMEM107 (transmembrane protein 107)
- TMEM17 (transmembrane protein 17)
- OPN1MW2 (opsin 1, medium wave sensitive 2)
- WDR19 (WD repeat domain 19)
- GRXCR1 (glutaredoxin and cysteine rich domain containing 1)
- RPGRIP1L (RPGRIP1 like)
- TBCC (tubulin folding cofactor C)
- STRC (stereocilin)
- TULP1 (TUB like protein 1)
- ELMOD3 (ELMO domain containing 3)
- CIB2 (calcium and integrin binding family member 2)
- KNCN (kinocilin)
- MKKS (MKKS centrosomal shuttling protein)
- GNAT1 (G protein subunit alpha transducin 1)
- SHANK2 (SH3 and multiple ankyrin repeat domains 2)
- RPGRIP1 (RPGR interacting protein 1)
- ROM1 (retinal outer segment membrane protein 1)
- TMEM237 (transmembrane protein 237)
- CNGB1 (cyclic nucleotide gated channel subunit beta 1)
- MYRIP (myosin VIIA and Rab interacting protein)
- PCM1 (pericentriolar material 1)
- TTBK2 (tau tubulin kinase 2)
- BBS4 (Bardet-Biedl syndrome 4)
- CFAP410 (cilia and flagella associated protein 410)
- PDE6A (phosphodiesterase 6A)
- PDE6B (phosphodiesterase 6B)
- CACNA1F (calcium voltage-gated channel subunit alpha1 F)
- GUCY2F (guanylate cyclase 2F, retinal)
- GNB1 (G protein subunit beta 1)
- ATP8A2 (ATPase phospholipid transporting 8A2)
- GNAT2 (G protein subunit alpha transducin 2)
- PCARE (photoreceptor cilium actin regulator)
- CEP290 (centrosomal protein 290)
- TMEM216 (transmembrane protein 216)
- CNGA3 (cyclic nucleotide gated channel subunit alpha 3)
- GNAQ (G protein subunit alpha q)
- MYO5A (myosin VA)
- PDC (phosducin)
- PTGS1 (prostaglandin-endoperoxide synthase 1)
- PHLPP2 (PH domain and leucine rich repeat protein phosphatase 2)
- USH1C (USH1 protein network component harmonin)
- BBS7 (Bardet-Biedl syndrome 7)
- CPLANE1 (ciliogenesis and planar polarity effector complex subunit 1)
- OPN5 (opsin 5)
- INHA (inhibin subunit alpha)
- RPGR (retinitis pigmentosa GTPase regulator)
- GRK7 (G protein-coupled receptor kinase 7)
- USH1G (USH1 protein network component sans)
- IFT52 (intraflagellar transport 52)
- UNC119B (unc-119 lipid binding chaperone B)
- IQCB1 (IQ motif containing B1)
- RP1L1 (RP1 like 1)
- IFT57 (intraflagellar transport 57)
- CETN1 (centrin 1)
- MAK (male germ cell associated kinase)
- KIF17 (kinesin family member 17)
- PCDH15 (protocadherin related 15)
- CNGB3 (cyclic nucleotide gated channel subunit beta 3)
- GRK1 (G protein-coupled receptor kinase 1)
- TOPORS (TOP1 binding arginine/serine rich protein, E3 ubiquitin ligase)
- PPEF2 (protein phosphatase with EF-hand domain 2)
- GUCY2D (guanylate cyclase 2D, retinal)
- RAB27A (RAB27A, member RAS oncogene family)
- PROM1 (prominin 1)
- ABCA4 (ATP binding cassette subfamily A member 4)
- IFT54 (intraflagellar transport 54)
- MAP1B (microtubule associated protein 1B)
- GNGT1 (G protein subunit gamma transducin 1)
- ARL3 (ARF like GTPase 3)
- RHO (rhodopsin)
- CETN2 (centrin 2)
- USH2A (usherin)
- DCDC2 (doublecortin domain containing 2)
- PCDHB8 (protocadherin beta 8)
- IFT140 (intraflagellar transport 140)
- AHI1 (Abelson helper integration site 1)
- GUCA1B (guanylate cyclase activator 1B)
- SPTBN5 (spectrin beta, non-erythrocytic 5)
- TCTN2 (tectonic family member 2)
- CCSAP (centriole, cilia and spindle associated protein)
- MERTK (MER proto-oncogene, tyrosine kinase)
- CDHR1 (cadherin related family member 1)
- TMEM67 (transmembrane protein 67)
- GRK4 (G protein-coupled receptor kinase 4)
- MYO7A (myosin VIIA)
- MKS1 (MKS transition zone complex subunit 1)
- NAPEPLD (N-acyl phosphatidylethanolamine phospholipase D)
- ARR3 (arrestin 3)
- CEP131 (centrosomal protein 131)
- CC2D2A (coiled-coil and C2 domain containing 2A)
- SEPTIN2 (septin 2)
- FAM161A (FAM161 centrosomal protein A)
- OCRL (OCRL inositol polyphosphate-5-phosphatase)
- MACIR (macrophage immunometabolism regulator)
- OPN1SW (opsin 1, short wave sensitive)
- RAC1 (Rac family small GTPase 1)
- GUCA1C (guanylate cyclase activator 1C)
- CNGA1 (cyclic nucleotide gated channel subunit alpha 1)
- PRPH2 (peripherin 2)
- NPHP1 (nephrocystin 1)
- TMEM231 (transmembrane protein 231)
- RP1 (RP1 axonemal microtubule associated)
- RGS9 (regulator of G protein signaling 9)
- TCTN1 (tectonic family member 1)
- B9D2 (B9 domain containing 2)
- NPHP4 (nephrocystin 4)
- PCDHB15 (protocadherin beta 15)
- GUCA1A (guanylate cyclase activator 1A)
- DHRS3 (dehydrogenase/reductase 3)
- RGS9BP (regulator of G protein signaling 9 binding protein)
- GUCA2B (guanylate cyclase activator 2B)
- GNA11 (G protein subunit alpha 11)
- PDE6G (phosphodiesterase 6G)
